Organism: Xenopus tropicalis
Source: Alliance of Genome Resources disease annotations
Evidence codes: IEA electronic annotation

Associated genes (1):
- ift81 (intraflagellar transport 81): implicated via orthology, IEA based on IFT81 (Hsa)

Disease: short-rib thoracic dysplasia 19 with or without polydactyly
An asphyxiating thoracic dystrophy that has material basis in compound heterozygous mutation in the IFT81 gene on chromosome 12q24.
Identifier: DOID:0080295
Synonyms: IFT81-RELATED DISORDERS; short-rib thoracic dysplasia 19 without polydactyly; SRTD19
Parent terms: is a asphyxiating thoracic dystrophy; is a autosomal recessive disease
